Disease: Extensor Rigidity
Species: Homo sapiens
Database: DisGeNET, curated associations
UMLS: C0239325
Class: Sign or Symptom

Associated genes (5):
- CYP2D6 (cytochrome P450 family 2 subfamily D member 6 (gene/pseudogene)): score 0.30; CTD; 1 papers
- GCH1 (GTP cyclohydrolase 1): score 0.30; CTD; 1 papers
- NPY (neuropeptide Y): score 0.30; CTD; 1 papers
- NTS (neurotensin): score 0.30; CTD; 1 papers
- PDE8B (phosphodiesterase 8B): score 0.30; CTD; 1 papers
